Organism: Homo sapiens
Source: LncTarD

Positively regulated targets (14):
- BASP1 (brain abundant membrane attached signal protein 1): Abdominal aortic aneurysm, ceRNA(miR-212-5p), cell viability(-); PMID 31954705
- CD274 (CD274 molecule): Pancreatic cancer, ceRNA(miR-195-5p), cancer progression(+);apoptosis process(-);cell proliferation(+);cell invasion(+);cell migration(+); PMID 31206665
- CDK6 (cyclin dependent kinase 6): Glioma, ceRNA(miR-637), cell proliferation(+);cell invasion(+);epithelial to mesenchymal transition(+)tumor growth(+);; PMID 31561732
- CHUK (component of inhibitor of nuclear factor kappa B kinase complex): Nephroblastoma, ceRNA(miR-195), cell growth(+); PMID 29159834
- HMGA2 (high mobility group AT-hook 2): Hepatocellular carcinoma, ceRNA(miR-195), cell viability(+)cell proliferation(+);colony formation(+);apoptosis process(-);cell migration(+);cell invasion(+);cancer progression(+); PMID 31562977
- ILF2 (interleukin enhancer binding factor 2): Cervical cancer, interact with mRNA, tumorigenesis(+); PMID 29218240
- MAPK1 (mitogen-activated protein kinase 1): Breast cancer, ceRNA(miR-198), cell proliferation(+);cell migration(+);cell invasion(+); PMID 31201066
- MMP2 (matrix metallopeptidase 2): Gastric cancer, prognosis;cell migration(+);cell invasion(+); PMID 30071345
- MMP9 (matrix metallopeptidase 9): Gastric cancer, prognosis;cell migration(+);cell invasion(+); PMID 30071345
- ROBO1 (roundabout guidance receptor 1): Lung adenocarcinoma, ceRNA(miR-1294), cell proliferation(+);cell motility(+); PMID 32351100
- SPIN1 (spindlin 1): Esophagus squamous cell carcinoma, ceRNA(miR-374a-5p), radioresistance(+); PMID 31017716
- TEAD1 (TEA domain transcription factor 1): Malignant glioma, ceRNA(miR-195-5p), cell proliferation(+);cell migration(+);cell invasion(+);cell cycle(+);apoptosis process(-);tumor growth(+); PMID 31894297
- USP9X (ubiquitin specific peptidase 9 X-linked): Hepatocellular carcinoma, cell proliferation(+);cell invasion(+); PMID 29605299
- YAP1 (Yes1 associated transcriptional regulator): Malignant glioma, ceRNA(miR-195-5p), cell proliferation(+);cell migration(+);cell invasion(+);cell cycle(+);apoptosis process(-);tumor growth(+); PMID 31894297

Negatively regulated targets (4):
- IL24 (interleukin 24): Osteosarcoma, transcriptional regulation, chemoresistance(+); PMID 28942243
- miR-497-5p: Non-small cell lung cancer, sponge, cell proliferation(+);cell migration(+);cell invasion(+);apoptosis process(-); PMID 33868467
- MIR497 (microRNA 497): Breast cancer, sponge, cell proliferation(+);cell metastasis(+);apoptosis process(-); PMID 31081095
- STK11 (serine/threonine kinase 11): Non-small cell lung cancer, cell growth(+);metabolic process(+); PMID 27140397, 30134946

Targets, other relation (1):
- NONO (non-POU domain containing octamer binding): Non-small cell lung cancer, interact with protein, cAMP signaling pathway(+);metabolic process(+); PMID 27140397, 30134946

Regulator (lncRNA or gene): LINC00473 (long independently transcribed non-coding RNA 473)
